Set: Leprechaunism
Species: Homo sapiens
Database: Enrichr library Rare Diseases GeneRIF ARCHS4 Predictions
Set type: genes associated with a disease
Resource: https://www.ncbi.nlm.nih.gov/gene/about-generif

Genes (200):
ABC7-42418200C9.1, AC083899.1, AC083899.3, ACKR3, ACTC1, ADGRL4, AFAP1L1, AHDC1, ALG14, ARHGAP29, ARHGAP42P5, ASAP2, ASB5, ATP1B4, BIN1, BTBD7P1, C1QTNF5, CACNA1A, CACNG1, CALCRL, CASP12, CASQ2, CAV3, CAVIN4, CCBE1,
CCN1, CD47, CDH15, CDKL1, CFL2, CHRNA1, CHRND, CHRNG, CHST5, CITED2, CRIM1, CRX, CSRNP1, CTD-2299E8.1, DCUN1D3, DENND11, DES, DLL4, DOK7, DSEL, DUXAP7, DVL1, EEF1A1P31, EFEMP2, EFNA1,
EMX2, ENO3, FADS3, FBXL17, FGF18, FGF8, FKBP9, FOSB, FOXK1, FRMD4B, FRMD6, FZD8, GBP1P1, GJA4, GJA5, GPC1, GPR153, GPR35, GPR4, GPR85, HEYL, HMGN1P14, HNRNPA1P54, HSPB2, HSPB2-C11orf52,
HSPB3, HTATSF1P1, IGFBP3, ITGA7, ITPRIPL2, JAM3, JPH2, JUN, JUNB, KANK2, KIAA1210, KLF2, KLF6, KLHL30, KLHL41, KLLN, KXD1, LAMA2, LMNA, LMO7, LMOD3, LOXL1, LPIN3, LRRC37A, LRTM1,
LYPD4, MFAP5, MOGAT3, MTHFD2P1, MYADM, MYBPH, MYCT1, MYH3, MYH8, MYL1, MYL11, MYL6B, MYMK, MYO3B, MYOD1, NOG, NRP1, OR8B5P, PARVA, PCDHB1, PCNX2, PDGFA, PDLIM2, PDLIM3, PDZD7,
PER1, PGBD4, PLA2R1, PPARA, PPIL6, PPM1N, PRDX2P1, PRKAG3, PRND, PSG5, PTPRB, RAB12, RAPSN, RCN3, RHOB, RNASEH2B, RP11-113I24.1, RP11-117N2.2, RP11-322E11.6, RP11-350G24.2, RP11-43P5.1, RP11-44M6.3, RP11-503N18.5, RP11-628J14.1, RP11-84O12.2,
RP11-863K10.4, RP11-93O17.2, RP4-593M8.1, RPGRIP1, RPS14P4, RPS2P45, RPS3AP46, SCUBE1, SDC3, SETD7, SFI1, SGCA, SH2D4B, SHOX, SLC60A2P1, SNX19P3, SNX33, SOX7, SPARC, SPATA4, SPATS2L, SRL, SRPK3, SSH1, STAC3,
SULT1A1, SYPL2, SYT12, TAMALIN, TGFB1I1, TIMM50, TMEM233, TNFRSF12A, TNNC2, TNNI1, TNNI2, TNNT3, TPM2, TRIM72, TTC39C, TUBB6, TWIST1, UBTFL11, UBTFL9, UNC45B, USP31, VGLL2, ZBTB20, ZNF66, ZNF688
